# voltage-gated potassium channel activity

Organism: Canis lupus familiaris
Source: Gene Ontology annotations
Aspect: molecular function
Evidence codes: IBA biological aspect of ancestor; IDA direct assay; IEA electronic annotation; ISA sequence alignment; ISS sequence or structural similarity

Enables the transmembrane transfer of a potassium ion by a voltage-gated channel. A voltage-gated channel is a channel whose open state is dependent on the voltage across the membrane in which it is embedded.

Genes annotated directly (4):
- NRROS (negative regulator of reactive oxygen species): enables, IBA
- KCNH2 (potassium voltage-gated channel subfamily H member 2): enables, IEA; ISS
- KCNA2 (potassium voltage-gated channel subfamily A member 2): enables, IDA PMID:8415758; IEA; ISS
- KCNMA1 (potassium calcium-activated channel subfamily M alpha 1): enables, IDA PMID:8897882; IEA; ISA PMID:8973172

Genes annotated directly: enables, IEA (44):
- KCNK9 (potassium two pore domain channel subfamily K member 9)
- KCNJ11 (potassium inwardly rectifying channel subfamily J member 11)
- KCND2 (potassium voltage-gated channel subfamily D member 2)
- PKD2 (polycystin 2, transient receptor potential cation channel)
- SNAP25 (synaptosome associated protein 25)
- KCND1 (potassium voltage-gated channel subfamily D member 1)
- KCNAB2 (potassium voltage-gated channel subfamily A regulatory beta subunit 2)
- A0A8I3NFJ8
- KCNS1 (potassium voltage-gated channel modifier subfamily S member 1)
- A0A8I3P4I4
- KCNAB3 (potassium voltage-gated channel subfamily A regulatory beta subunit 3)
- KCNS3 (potassium voltage-gated channel modifier subfamily S member 3)
- KCNC4 (potassium voltage-gated channel subfamily C member 4)
- KCNE3 (potassium voltage-gated channel subfamily E regulatory subunit 3)
- KCND3 (potassium voltage-gated channel subfamily D member 3)
- KCNF1 (potassium voltage-gated channel modifier subfamily F member 1)
- KCNA1 (potassium voltage-gated channel subfamily A member 1)
- KCNA10 (potassium voltage-gated channel subfamily A member 10)
- KCNB2 (potassium voltage-gated channel subfamily B member 2)
- KCNAB1 (potassium voltage-gated channel subfamily A regulatory beta subunit 1)
- KCNC1 (potassium voltage-gated channel subfamily C member 1)
- KCNG4 (potassium voltage-gated channel modifier subfamily G member 4)
- KCNC2 (potassium voltage-gated channel subfamily C member 2)
- KCNE5 (potassium voltage-gated channel subfamily E regulatory subunit 5)
- KCNQ2 (potassium voltage-gated channel subfamily Q member 2)
- KCNV1 (potassium voltage-gated channel modifier subfamily V member 1)
- KCNA4 (potassium voltage-gated channel subfamily A member 4)
- KCNH7 (potassium voltage-gated channel subfamily H member 7)
- KCNH3 (potassium voltage-gated channel subfamily H member 3)
- KCNB1 (potassium voltage-gated channel subfamily B member 1)
- A0A8I3PYI8
- KCNC3 (potassium voltage-gated channel subfamily C member 3)
- KCNA5 (potassium voltage-gated channel subfamily A member 5)
- CNGA4 (cyclic nucleotide gated channel subunit alpha 4)
- KCNA3 (potassium voltage-gated channel subfamily A member 3)
- KCNS2 (potassium voltage-gated channel modifier subfamily S member 2)
- KCNG3 (potassium voltage-gated channel modifier subfamily G member 3)
- KCNA6 (potassium voltage-gated channel subfamily A member 6)
- KCNE2 (potassium voltage-gated channel subfamily E regulatory subunit 2)
- KCNG1 (potassium voltage-gated channel modifier subfamily G member 1)
- KCNA7 (potassium voltage-gated channel subfamily A member 7)
- KCNH1 (potassium voltage-gated channel subfamily H member 1)
- KCNV2 (potassium voltage-gated channel modifier subfamily V member 2)
- KCNH6 (potassium voltage-gated channel subfamily H member 6)

Genes annotated directly: enables, IBA; IEA (4):
LRRC55, LRRC52, LRRC26, HCN1

Genes annotated directly: enables, IEA; IBA (10):
- HCN2 (hyperpolarization activated cyclic nucleotide gated potassium and sodium channel 2)
- HCN3 (hyperpolarization activated cyclic nucleotide gated potassium channel 3)
- HCN4 (hyperpolarization activated cyclic nucleotide gated potassium channel 4)
- KCNH4 (potassium voltage-gated channel subfamily H member 4)
- KCNH5 (potassium voltage-gated channel subfamily H member 5)
- KCNH8 (potassium voltage-gated channel subfamily H member 8)
- KCNQ1 (potassium voltage-gated channel subfamily Q member 1)
- KCNQ3 (potassium voltage-gated channel subfamily Q member 3)
- KCNQ4 (potassium voltage-gated channel subfamily Q member 4)
- KCNQ5 (potassium voltage-gated channel subfamily Q member 5)

Further genes annotated to more specific terms (31):
SCN2B KCNJ12 KCNJ14 KCNT2 KCNK16 KCNK5 KCNJ8 KCNK6 KCNJ3 KCNJ6 A0A8I3N421 KCNK18 KCNJ1 KCNK17 KCNJ13 KCNJ9 KCNJ15 KCNK7 KCNK4 KCNK1 KCNJ2 KCNK15 KCNT1 KCNK3 KCNIP2
KCNK10 KCNJ16 KCNK12 KCNK13 KCNJ10 KCNN3

Identifier: GO:0005249
Synonyms: voltage gated potassium channel activity; voltage-dependent potassium channel activity; voltage-gated potassium ion channel activity; voltage-sensitive potassium channel
Parent terms: is a potassium channel activity; is a voltage-gated monoatomic cation channel activity
Child terms with annotated genes: inward rectifier potassium channel activity (20); delayed rectifier potassium channel activity (28); open rectifier potassium channel activity (1); outward rectifier potassium channel activity (24); voltage-gated potassium channel activity involved in cardiac muscle cell action potential repolarization (10); voltage-gated potassium channel activity involved in SA node cell action potential depolarization (1)
